GO term: regulation of cytokine-mediated signaling pathway
Species: Mus musculus
Database: Gene Ontology annotations
Description: Any process that modulates the frequency, rate or extent of the cytokine mediated signaling pathway.
Identifier: GO:0001959
Synonyms: regulation of cytokine and chemokine mediated signaling pathway; regulation of cytokine mediated signaling pathway; regulation of cytokine mediated signalling pathway
Parent terms: is a regulation of signal transduction; is a regulation of response to cytokine stimulus
Regulates: regulates cytokine-mediated signaling pathway
Child terms with annotated genes: negative regulation of cytokine-mediated signaling pathway (91); positive regulation of cytokine-mediated signaling pathway (66); regulation of tumor necrosis factor-mediated signaling pathway (60); regulation of type II interferon-mediated signaling pathway (15); regulation of type I interferon-mediated signaling pathway (47); regulation of chemokine-mediated signaling pathway (12); regulation of interleukin-6-mediated signaling pathway (5); regulation of Kit signaling pathway (2); regulation of interleukin-2-mediated signaling pathway (2); regulation of prolactin signaling pathway (1); regulation of interleukin-4-mediated signaling pathway (6); regulation of macrophage colony-stimulating factor signaling pathway (4); regulation of interleukin-17-mediated signaling pathway (4); regulation of macrophage migration inhibitory factor signaling pathway (3); regulation of interleukin-18-mediated signaling pathway (4); regulation of interleukin-1-mediated signaling pathway (9)
Aspect: biological process
Evidence codes: IEA electronic annotation; IMP mutant phenotype; ISO sequence orthology

Genes annotated directly (4):
- Ly96 (lymphocyte antigen 96): involved in, ISO
- Cd24a (CD24a antigen): involved in, IMP PMID:16390867
- Irak2 (interleukin-1 receptor-associated kinase 2): involved in, IEA; ISO
- Irak1 (interleukin-1 receptor-associated kinase 1): involved in, ISO

Further genes annotated to more specific terms (171):
Pafah1b1, Il6st, Rnf185, Samhd1, Ube2k, Gps2, Otulin, Tnfrsf11b, Dnaja3, Slit3, Trim32, Parp14, Ripk2, Oas1c, Zbp1, Irak3, Irf3, Trim56, Adar, Palm3, Il1r2, Trem2, Naip6, Gas6, Cldn18,
Sorl1, Irf7, Arg1, Adam10, Mmp8, Casp4, F2rl1, Naip2, Anxa4, Naip5, Stat2, Il17a, Hif1a, Wnt5a, Apoa1, Adam17, Pias4, Oas1h, Parp9, Tjp2, Il6, Oas1d, Gigyf2, Crebrf, Tax1bp1,
Lsm14a, Hpx, Rnf220, Casp1, Oas3, Mavs, Cd83, Sphk1, Ppp2cb, Oas1a, Nol3, Cyld, Nkiras2, Prkn, Rnf113a1, Dicer1, Il7, Hspa1a, Dcst1, Rffl, Adipoq, Traip, Irgm2, Cdc37, Ythdf2,
Cnot7, Usp27x, Trim41, Txk, Naip1, Nlrp6, Usp18, Ccdc3, Cd40, Ptprc, Il36rn, Med1, Pparg, Usp7, Traf3ip2, Ext1, Gfi1, Birc7, Trim44, Cd74, Ackr5, Slit2, Peli3, Il1rn, Laptm5,
Nrdc, Hipk1, Tbk1, Il1r1, Nr1h4, Sting1, Tnfrsf1a, Robo1, Mettl3, Trim27, Pycard, H2bc21, Ticam2, Trex1, Tank, Ccl5, Otud4, Ezr, Sharpin, Vrk2, Mul1, Smim30, Cav1, Eif4e2, Isg15,
Tslp, Nkiras1, Padi2, Syk, Sigirr, Usp29, Naip7, Xiap, Traf2, Rabgef1, Cxcr4, Trim6, Oas1f, Cd300lf, Sh2b3, Nlrc5, C1qtnf4, Igtp, Ythdf3, Usp25, Ikbke, Cdk5r1, Stap1, Rnf113a2, Axl,
Csf1, Ptpn2, Tmc8, Ttll12, Ripk1, Rbm47, Cpne1, Oas1e, Ptprf, Mmp12, Irgm1, Spata2, Cactin, Cish, Pias3, Angpt1, Otop1, Edn1, Hspa1b, Ecm1, Fadd
